# Helsmoortel-Van Der Aa syndrome

Organism: Rattus norvegicus
Source: Rat Genome Database disease ontology annotations
Evidence codes: ISO sequence orthology; ISS sequence or structural similarity

An autosomal dominant intellectual developmental disorder that has material basis in an autosomal dominant mutation of the ADNP gene on chromosome 20q13.13.

Genes annotated directly (1):
- Adnp (activity-dependent neuroprotector homeobox): ISO from OMIM; ISO from ClinVar PMID:24531329; ISS from MouseDO

Identifier: DOID:0070058
Synonyms: ADNP-RELATED CONDITION; ADNP-RELATED DISORDERS; ADNP-RELATED MULTIPLE CONGENITAL ANOMALIES - INTELLECTUAL DISABILITY - AUTISM SPECTRUM DISORDER; ADNP-related syndromic intellectual disability-autism spectrum disorder; ADNP syndrome; autosomal dominant mental retardation 28
Parent terms: is a autosomal dominant intellectual developmental disorder
